Disease: congenital myasthenic syndrome 8
Species: Caenorhabditis elegans
Database: Alliance of Genome Resources disease annotations
Description: A congenital myasthenic syndrome characterized by autosomal recessive inheritance of prominent defects of both the pre- and postsynaptic regions and muscle weakness that has material basis in homozygous or compound heterozygous mutation in the AGRN gene on chromosome 1p.
Identifier: DOID:0110657
Synonyms: CMS8; CMSPPD; congenital myasthenic syndrome 8 with pre- and postsynaptic defects; congenital myasthenic syndrome due to agrin deficiency; congenital myasthenic syndrome, with pre- and postsynaptic defects
Parent terms: is a autosomal recessive disease; is a congenital myasthenic syndrome
Evidence codes: IEA electronic annotation

Associated genes (1):
- agr-1 (Agrin): implicated via orthology, IEA based on AGRN (Hsa), Agrn (Mmu)
